Organism: Rattus norvegicus
Source: Alliance of Genome Resources disease annotations
Evidence codes: IEA electronic annotation

Associated genes (1):
- Slc10a1 (solute carrier family 10 member 1): implicated via orthology, IEA based on SLC10A1 (Hsa)

Disease: familial hypercholanemia 2
A steroid inherited metabolic disorder characterized by persistently increased plasma levels of conjugated bile salts apparent from infancy that has material basis in homozygous or compound heterozygous mutation in the SLC10A1 gene on chromosome 14q24.
Identifier: DOID:0061182
Synonyms: FHCA2; NTCP deficiency; SLC10A1-RELATED CONDITION
Parent terms: is a autosomal recessive disease; is a Familial Hypercholanemia
